Organism: Homo sapiens
Source: Harmonizome dataset TISSUES Text-mining Tissue Protein Expression Evidence Scores (part 2 of 2)
Set type: tissue
Association: protein-tissue associations from automated text-mining of biomedical literature
Measurement: association by text-mining

Genes, continued:
FFAR1 FAIM2 SIAH1 PPP1R8 NDRG1 KIR3DL1 RPE65 ATXN1 PDE1A NSDHL NNAT BAG6 AMPD3 CYP2S1 SHC2 CDH17 FLT3 RBM14 PDE4C KHDRBS1 ARAF B3GNT1 COL4A2 B4GALT5 PTGR1
AGO2 CTDNEP1 CNKSR3 DNAJC28 CXCR6 KRT37 TCTN2 BMI1 SHKBP1 PKD1L2 CHSY1 STAG1 HACD3 GAD1 ITGB1BP1 AKT3 ABCC5 AKAP8L MAS1 ADH4 ARID1A EPGN RAPGEF4 ABCD1 MNT
TREM1 ATP13A4 PRPH2 NEU1 SYVN1 STARD10 IP6K2 AK1 ACADS LIPE SEMA3C LRIF1 CD70 CNNM3 NPTX2 OCM2 MYO7B SLC12A5 SLC2A8 ROCK2 ERCC1 HSPG2 TIPRL KCNK13 IRAK2
CD3G PQBP1 HIF1AN ELP1 SPTLC2 SMARCA2 LPIN3 PCYT1B TACC2 ABCG5 FTO ATR GRIK4 RFC1 ALDH6A1 DDT SLC25A14 TBC1D7 MAP4K1 HMX1 OCM RAB40AL GIT1 COQ2 HK2
SIL1 TEN1 DUSP1 NTF4 FGF21 MYO15A CHRM2 FOXO4 RPS6KA3 PTPN20 TBC1D9B INHA HMBOX1 GRM7 ARSD ACOT9 BHMT2 ADH1B ATP5PO TRAPPC2 TPP1 ZNF671 ALKAL1 TP53RK C4orf46
TMSB4XP8 TEX264 TBC1D30 PARVA APLP1 FAU ALG10 RBP5 RYK TMBIM6 ABCA3 FN3K IFITM1 HNRNPU E2F5 CLINT1 DAPK1 C5AR2 SET TRIM44 EFCAB6 SEMA3B ASRGL1 MAEA TNFRSF4
FREM3 WNT5B BUB1B KLRK1 ARL1 EPRS1 LRCH4 CEACAM6 LIN7C RNASE7 ANKH GSTK1 MCRIP2 DUSP7 OGFR TNKS2 CLK1 SDHC DOCK1 ACAP3 BOC CUL1 PDCL ADIPOR2 HOXD9
EPHB3 CTNNBIP1 FZD6 CETN2 DRD4 CCDC85B ADGRL1 DEPP1 ASNS KTN1 BCL6 ALDH3B1 RXRB RNF34 IGF2BP2 TSC22D2 TSC22D4 KCNA7 SYT8 TSC22D1 STX7 CLIC5 IL36A OSTF1 HEPACAM
LRRC47 SYT17 SDK1 TBC1D10C SOSTDC1 LDLRAD4 MLLT6 GRIN3B ZNF354B RALGPS1 OLFML2A ZFP36L1 WDR37 ANKRA2 ABHD14B CDH4 COQ6 ANKK1 ARGLU1 C2 FAM107A RHEBL1 GDPD5 SLC26A10P MLEC
COQ8B KANK1 HIKESHI UCHL1 PLS3 AMN PURB IFT56 KIF23 ARL4C NUP88 ABT1 KANK2 NUB1 UBE2D1 MAF1 ARAP1 POLR3D TLR10 PARP4 TBC1D4 RALGDS UNC13B RAN TEAD1
GPR79P KDM5C SNRPB2 SLC4A10 RANGAP1 SQOR GPR160 ARMC9 ZHX3 MAP1LC3C COX11 SAFB2 ACAP2 LRAT PPP4R1 COL22A1 TTC21B SCIN SAMD4A TXNDC5 C12orf57 PPIP5K2 HOOK1 HSPB9 TEP1
DLEC1 UBE2J1 TMEM115 UBE2E3 PDCD4 TBCA NSA2 RUBCN HARS1 MMGT1 SLC22A17 EIF2AK2 CLDN17 SYNJ1 KISS1 RNASET2 KCNK12 DNTTIP1 BRINP2 RPLP2 SYTL2 CTNNA2 G3BP2 SIGLEC7 KCTD7
BAG3 PSMD2 DGAT2 GLIS1 LIMS2 FOXL1 IFNK CSNK1D SDK2 PAX3 LIMS3 UTP11 ZNF443 DLGAP5 SLFN5 PISD RGR MIR215 RAB34 PPP1R16B SERHL TBL2 SETD2 RAB4B SH3GL3
PYCARD LGALS14 ATP6V1B2 CCDC27 PHLDA3 TNK2 TGDS EGFL7 TNFRSF10A ANP32A CDC42BPB TOP1MT SLC35G2 STT3B SOCS6 LUC7L3 KCNK1 SHARPIN SCAPER UPRT CRNN CIDEB SPATA13 ZNF692 TGFA
RAD18 CADM2 DKK3 GNG4 LRRC2 CMTM3 RAB5C CREBZF AKAP11 ELMOD3 GOLIM4 KAAG1 CACNA1B COL5A2 PIK3C3 RASSF5 SULF1 GABRR2 NRBP1 LYPD6 OVCH2 TIPARP IFNA6 SLC28A3 EHD4
CTSO SOX10 RAB9A GPR137B ERAP2 PDCD5 KRT6C RGS7 CSTA MEGF9 XG UBR4 MPPED2 UBE2QL1 SART3 ST8SIA6 TSLP GPAT2 PLP2 TNFRSF6B TRIM69 ORC1 FDFT1 KAT7 RAB23
SH2D5 PAXIP1 TAF8 EXOC6 SCPEP1 RABEP1 CLMN CPSF4 AKAP6 PRKAB1 SAV1 MIRLET7A3 MXD3 CNGA1 ZNF236 ANKRD17 COPB1 HS1BP3 EMB ANAPC2 FLOT2 FYRD1 ENSA COL8A2 VMAC
LIPT2 CAPG SNAP25 KIFBP ANK2 HINFP SPSB4 MAP3K4 CKAP4 C6 IL24 SLC44A2 SLC25A21 TFAP2B SLC38A4 SV2B RHOQ DNAAF1 SCN1A DNAH1 UBE2D4 GDF9 MYO5C PCM1 KRT16
ARHGAP31 ASAP1 ZNF419 ZNF773 COMMD2 SLC41A3 CKLF KIF5B CTXN1 TTC36 SOWAHB BRDT CNFN KLLN LRRC7 CRBN SH3RF1 TPM4 CADM4 DGAT1 MFAP2 TIPE2 LANCL3 CCT2 ABCD3
IL13 SHROOM2 TDRD10 PGLYRP1 SERF1A SERF1B MLLT1 NCOR2 HOOK3 UBE2C TRIM22 MAP3K8 NAIF1 SEZ6L2 MIR190A RAB33A KRT2 DSEL SLC16A5 DCTN5 SLC18A1 MCCC1 SYN3 ETV1 BLOC1S2
EXOC7 YAP1 SGK2 NFATC3 PRNT GOLGA5 CRYGS NMRK2 STXBP4 LEMD1 SLITRK2 KLF12 AMOTL1 PTP4A3 PRRT2 INMT GOLM1 GATAD2B PARP10 AIF1L FOXC2 OLIG2 ARHGAP24 ST3GAL2 FABP1
PALM LTB4R UBIAD1 SEPTIN7 GAK MASTL OASL SGSH MCRS1 CABS1 TRIM5 WEE1 HSPB1 GBP4 OLFM1 CHORDC1 RNF216 EP400 SOX12 MRE11 APOL2 BLZF1 AFMID KAT8 CRADD
ZFP36L2 ERAP1 IFNA4 OVOL1 HACD2 POLR2E STX17 OIP5 PPP1R16A RSRC1 HSPBP1 INCENP MAP4K4 CACYBP PGAP3 RAB12 UBQLN1 NAP1L4 TMEM74 PPM1G OR6Y1 SCRIB IL3RA ENTPD6 CYP11A1
PYGO1 ADAM15 KIF1C RAP2C DNAJC12 SOX18 MYOZ3 ADAMTSL1 COMMD9 CPOX EZH2 TNFRSF10C NAGPA PSIP1 TEAD3 RRAS2 RANBP1 ZNF124 LIAS VPS37C EXOC2 RFC4 ZNF408 OCEL1 TRMT1
NDC80 FHIP1B GBGT1 THOC2 TCHH ERC2 TPD52 GDI1 TARS3 PCSK1N SYNGR2 DMRT2 PPP2R3A GTF2A1L PPFIA1 CD300LF KCNQ4 PKP4 ALOX12 ZNF224 RARRES1 ADCYAP1R1 SLC41A2 MTUS1 ADCY5
S100A7 PAPPA2 PLEK2 ACTR2 MIR183 CDK12 TSPAN9 NOSTRIN PTPRM IRF9 DNM3 SLC27A5 NTRK3 FOLR3 MTMR12 KPNA1 ANLN BCAR3 E2F1 MAPK10 SPDYA ASTN1 FSTL5 COQ7 NR2C2AP
TWSG1 RUFY2 VAMP1 ATP2A3 RAP2A TDRD12 MARCHF8 ADGRB1 OR5AN1 SAMD3 CFAP70 NR2C1 MANF MYO5A USP48 DLG5 BUB1 GBF1 ST8SIA3 KLRA1P RNF122 DGKG RELL2 PMP2 IGKV3-20
IFNA8 TMEM200C TMEM200A CBARP ADCY4 CAPN1 C7 SYCE2 TXLNB RASSF4 FAM170A C21orf91 SERPINA2 TRIM8 CEP250 PTPN18 ASTL INSIG1 CAPZB MCHR2 CCNE1 CEPT1 KIF2C CCNE2 ISCU
RASSF6 MTTP RPRM PPM1F ZNF513 NCKAP1 BARHL1 B4GALT3 PLCB4 TAS2R16 B4GALT2 RTN1 MAPRE2 SLC25A24 ADAMTSL2 NTRK1 CIDEC DUSP5 ECT2 ZNF154 IFIT2 OSTM1 LRG1 RBBP7 CDCA5
ZNF438 TPST1 ZNF649 SHANK2 ARHGDIG KCTD3 IFNE ERLEC1 STRADA ANO2 CHMP4A COPS7A REM2 ZDHHC19 REXO1 SNCAIP PPP1R15A NCKIPSD TMEM147 SYNPO2 HLCS MYH1 MAT2B KDM5A ARPC2
MSH3 ARVCF ORC3 RND1 HMGN5 RAB4A MKLN1 HIC1 ZNF641 MIR133B SLFN12 C9orf72 TAF11 ZNF606 UCHL5 ADAMTS10 TPP2 ZNF418 GPLD1 ILF3 RABAC1 ARPP19 SAMD11 VTI1B SIMC1
CDC20 DYNC1I1 NUDC B4GALT4 AKR1B15 RECQL4 ARL2 POLR1A ARID4B ZDHHC5 ENHO HSF2 BOLA1 NIPAL4 UBLCP1 SPAG9 CKS2 NEU4 TNPO3 CDCA8 PLP1 ETF1 CHMP7 SLC25A47 RPS19
GRM8 TM7SF2 TIRAP CPSF1 CERS1 EP300 PGBD1 CHST7 DIP2A SH3TC2 F8A1 F8A2 ARHGEF2 CASP14 SCEL CNOT10 POFUT3 CHPF2 SRA1 RASGRP2 IGKC RAPGEF6 PPM1J IRF2BP2 TRIB3
BAP1 CD300C RDH12 RPL27A ZNF383 CPO RAB11FIP5 UNC5D CD300E SFTPA1 BCL2A1 ARHGEF5 FAM163A TMEM123 PRKAR2A UBXN11 EDDM3A EBNA1BP2 NLGN1 PHIP ZFP36 PYCR2 CEACAM8 GTF2F1 PMM2
ADAM23 ADAM12 ARHGAP10 TSPYL1 TTN CAMKK1 MINK1 PYCR3 SCYL2 TMCC2 IRAK4 SEC23A SMARCD3 NFX1 AMOT TMEM9 KRT10 BCAS3 EXD3 DCD NR2C2 CCT6A NAT14 BIRC7 SESN2
CNN1 RPS4X ABL2 CCNL1 TMEM45B FRMD7 NUP50P1 HBZ NTAN1 FBXO6 RASL10B CIT ARFGAP3 ASAH1 PTK7 TES MATN2 TOMM22 TMEM258 SOWAHC GEN1 PLCB2 NMI PI15 GORASP2
TPPP KBTBD7 RTP3 KLHL23 ZNF99 MTG1 LARP4B CDC42SE1 TRIP6 MGLL KCNMB4 ARFIP1 PELP1 FLG2 NCBP1 TAS2R14 MARCHF10 CLDN12 BEX3 IFNAR1 SHANK1 CRYGN MATK UQCR11 TMEM109
NELL2 CNTFR FGF5 TRIM16 PTPRJ TGM6 BRD8 PPP1R13L PPP1R9B CDK5R1 DLC1 TMSB15A KLHL21 ST13 DAZAP2 EMD GNG12 APMAP VWCE SNX31 GNGT1 SULF2 CDC42SE2 CR1L PSMB7
LASP1 P2RY14 POLH BTG3 GALNT14 DOCK11 ZNF354A CEMIP MDFI CERT1 CACNA1G STK16 ALG14 HDAC6 UNC13A ITGA7 SLC52A3 AMFR COX6C SPRYD4 ST8SIA5 ECE2 PCDHA9 INTS11 DOP1B
GPHRB CD247 ZNF552 PAIP2 RSU1 TAAR1 NFIL3 GPR31 STK17A CDK16 MIB2 ZNF446 MMACHC SYT2 TENT4A ZNF445 SLC22A15 CST8 LMLN RAB22A SNTB1 POFUT4 BNIP3 TPST2 ATXN7L3
IGFBPL1 CLRN1 PLAAT4 GALR2 MAP1B ZNF479 CLDN9 LSAMP SORT1 EID2B GPR78 TRIM38 WDR44 VCY VCY1B TAF7 GPHRA TEAD4 PSMA7 RAB27A CRLF3 ACAD8 UBE2W TOMM70 YY2
PDZD7 ZBED3 GPHB5 PTDSS1 RELN NEK6 NFE2L1 CSGALNACT1 RNF24 RAB20 DDX25 THAP12 RPS3 BAG4 IL17RD TBKBP1 ARMC8 ELOVL4 B4GALNT1 ST8SIA1 RAD50 DFFA PRKCG SLC6A8 OAS1
VPS4A CLDN25 NAT10 CISD2 REG1B MALL ELP3 SNX16 SPOP ARFIP2 ADRM1 CCNB2 DBN1 SNAI2 SFMBT2 RASL12 AGL FBRS COL3A1 UCHL3 CABLES1 HAVCR2 ANO6 DNAJC16 DSTYK
PANX3 TDRD7 HMGCLL1 CREBL2 TSPAN15 NAGLU MAGI3 MYOZ1 MAP2K6 TMEM165 CHST5 MAPKBP1 GTF2H5 BOLA2 BOLA2B TNPO2 DNAI4 TASOR2 KRT81 KPTN DTL GSPT1 NAPEPLD SORBS1 FGG
CDC42BPG SNX15 HRNR GBP2 MLLT3 RPL4 TAF15 NANOGP1 SIGLEC10 SLC20A1 BACH1 XRRA1 DAD1 PSKH1 HTRA2 LPCAT3 PHYH UBR5 LMNTD1 SAFB SYNJ2 PSMD14 COL15A1 NRSN1 HMMR
DPYD GALNT17 JUNB RAP1GAP2 TRIP10 FCN3 TSPAN16 LHFPL5 SRP19 LTK ACSBG1 TAGLN2 SCAI B3GLCT RRAGD POF1B ATP2C2 CERS3 NEUROG2 INPP1 IFIT5 SIRPG RGS16 RS1 GFRAL
CAPN3 PPOX MIR185 OR4C6 ITPR2 MAPK15 STMN2 MED23 RASSF9 EFHD1 EPHA3 TDP1 GAREM1 LTC4S NKX1-1 S100A16 RPS7 MYOT HHAT NEK11 UBE3A PI4KA SLC35A1 CHST1 BCKDHA
ARPC3 THEM4 KRT34 ACSBG2 FBXO38 MYO9B SLC26A8 MLNR RBMX2 PRPF40A PANK4 DHX8 PTPRF NFKB1 RNASE8 PRDX3 AVEN UBE3B RNMT CABP4 KBTBD2 CREB3 ATL1 GNPDA2 ZBTB1
CBLC ITK MAX IGSF6 CROT RASA3 FLRT1 RAB30 ACADVL AGPAT3 BOLA3 DKK2 GLYATL1 GPD1L ALG13 REV1 PDLIM4 LRRC4C VPS25 RNASE3 FCER2 WBP11 TMEM47 PRMT8 SLC16A6
ALDH1L2 IP6K1 RUFY1 IL16 PXDNL SH3GLB2 ARL4A IFIH1 CCN4 ATG3 IFNA5 ENTPD5 HEXIM2 FMOD SYTL1 EHD2 SSBP2 PITPNC1 BAMBI RASD2 CYBRD1 LCE3B ONECUT3 TCEA1 GPR27
SLC45A1 HOXC6 CLEC4M PTCHD3 MPZL1 PARVB CD302 PANX2 GBP3 EIF3A IPCEF1 GALNS DGKB ADCY7 MIR1273D PABPN1 CD300LB UTP14A PEBP1 COL26A1 PAFAH2 MTIF2 GRWD1 FRMPD1 TNFRSF19
CHPT1 H1-0 CYB561A3 AGPAT5 KRT33A GOLGA3 ERCC6L AASS RIMKLB FDPS ATG9B PLAAT5 SAAL1 MIR145 SCN1B ZFYVE16 A2ML1 BUB3 PRPF6 RARG CAPN8 RAB11FIP3 CCDC3 RNF8 PDIA6
DDX39A ORAI3 YPEL1 MS4A8 LRATD2 NLRC3 TNS4 KIF2A ZNF200 OSBPL10 TMUB1 TRIM4 KCNE4 ITGB5 LCE3C FMNL1 PIK3AP1 LTB SHC4 RPL31 CBX3 DUSP26 RAB32 MAP3K7 AURKB
ATP2A2 NUP50 HTATSF1 ZNF415 RPS20 SALL2 GPHA2 CBLN1 RAI14 VGLL4 PPEF2 CTSF CTSW DDX41 KCNB2 RANBP10 RNASE11 RNASE12 AFG2B LIFR GNPTAB NLRX1 MAPK12 KRT75 AK7
PRKCD LMTK1 PTGER1 PPP1R7 POLR1D CYTH4 PPP1R12C SARS1 NPRL2 NUP93 PPP1R1B TFPI2 L2HGDH RGS9 TXLNA ARFGAP2 GLDC KCNH5 FANCD2 SH3BP4 GPR179 KIF3C PLB1 TECTA BCAS4
IFNA7 POLD2 BRWD1 CUTC QDPR LSM14A SLA CBFB FGFBP1 NTSR2 AFM SPZ1 KPNA3 TMLHE ETNPPL STAP1 SNX4 ARSG OR5AC2 HGSNAT STX6 FAM8A1 ZC2HC1A SRSF5 NUF2
AVIL KLF5 APBB1IP MRPS31 CFAP20 CSF2RA KIR2DL2 ALG10B GRIK2 H2BC11 ADAM22 PPFIA3 MAST4 AGFG1 NEU2 SMARCC2 HAUS3 ETFDH NENF RAB24 ADGRE3 HIF3A ZNF219 GIT2 FCER1A
PMS1 KIFC3 BSPRY VEZT TMPRSS11E ATP13A3 MYBBP1A CDC42EP5 MYO1A DUSP4 ALOX12B SIPA1L1 RABL6 CCDC59 NRCAM TPCN1 MED4 ZFAND2A PDGFRL ZNF347 ARB2A FRAT2 PPP2R5A TNPO1 MNS1
JPT2 CNMD SPATA18 MUC3A MIRLET7C N4BP1 CD248 ENDOG ALDH5A1 HUNK ATG14 GORASP1 ZNF711 PRAMEF20 HSBP1 MFSD8 CST9 OSBPL7 B4GALT1 DGKI JMY MIRLET7B SYCP2 RBCK1 PRAC1
MED26 MARVELD2 LRR1 IL20RB NLGN4X HEMK1 MYO3B PASD1 VPS26B TRO SPRY2 KIF16B PLOD2 CENPU EIF6 HTN1 KMT2B TARDBP INTS8 MUSK DEDD2 MCHR1 IGHM KRT9 IL22
PCP2 NECAB2 GPR50 GINS1 HCLS1 MYG1 ATP6V1C1 HTR2C IFRD2 NSD3 PTGFR HAL AMT COBL ABHD1 PSMG1 SRPRB TEKT4 ARHGEF28 NPAS2 NUP62 RBAK GAB2 AKAP9 LPP
LRRN3 ACP6 CHODL KLHL31 NR6A1 RIC8A SH3BGR PEX11A AGPAT4 DUSP3 GAL3ST4 DNAI2 TFAP4 CTSK SARDH COIL FAR2 CNNM1 SLC24A1 HSD17B10 BIN1 NLRC5 SMC4 GNAO1 SLC9C1
FIG4 RFC5 NDUFA2 GJB4 IRF5 SEPTIN9 PSME3 TARP ITSN1 ANKRD30A ERC1 ZNF263 JAML ESPL1 SNRNP200 PAIP1 SELENOI LYST PHB2 CENPS CD177 IPPK GSDME NUBP1 SERINC5
STK35 PIP5KL1 GNRH2 PKN2 ACVR1B DYRK4 NPFFR1 YWHAH VPS39 FXYD3 GGNBP1 CMTM2 HTR3C NUSAP1 CAPN13 BIN3 GRIK1 SFMBT1 USP16 AUP1 CYP2U1 TTL GAPVD1 GCN1 HSD17B11
CYTIP RGMB COMP HPS1 CBFA2T3 ART4 INCA1 RIDA FIZ1 COL6A3 PACSIN1 QRSL1 AOAH PADI3 PIP4K2A NR1H2 ARHGEF25 ZIC3 ENTPD4 ATP5F1B WBP2 PTPN23 HS3ST5 JAM2 VPS28
SPAST HMGCL ZNF253 RFC3 SEPTIN11 TUSC3 HOXD3 NDUFA13 TRIM36 DDX3X SLC10A5 PEX11B ENG KCNJ14 FAM78A PAG1 SLC25A13 POLR3G ASPM HNRNPM KCNK3 FBLN7 GPR176 GABRG2 WASF3
IGKV1-17 MGAT1 NELL1 CACNG7 NIN PLXNA2 CHMP4B UBE2D2 PSMD10 FAP CD8B2 EXTL2 PXT1 ALOXE3 LIMK2 IFI16 POU5F1 SLPI PIP5K1C MYH11 KIF15 ACIN1 CMAHP PADI2 TCIM
GAL3ST3 DYNC1I2 TDRD1 DNMBP NGRN UFC1 PACSIN3 SYT7 SYTL4 DCDC2 SCAMP1 SRCIN1 CACNG8 PGS1 SYNJ2BP PFKFB1 UBE2B CLPTM1L RPS28 RND2 PCYOX1 RASGEF1A DHX58 KREMEN2 PITPNA
SMC3 DENND2B APOC2 IQGAP2 LCN1 RREB1 CERS5 SART1 FBXO11 IL20RA TRIM32 USP1 CRELD2 PIK3C2B PFKFB4 MMAA RPL22 MBD1 DHRS2 CSAG3 CSAG2 EN2 CTDSPL MAGEA8 RAET1L
GPD1 TRAF7 MAP7 TFDP1 MTMR1 MAP2K7 NECTIN2 SF3B1 STMN4 MTNR1B NYX EIF3H CNGA2 RBPMS GPATCH2 DAOA PLXDC1 PSTPIP1 ICAM2 DGKA UBE2D3 SRXN1 HIPK3 CBR3 IL17D
TNFAIP8 SIVA1 CLN5 SAR1B MIER1 CDH8 INPP5K SLC31A2 ZFPM2 HS6ST3 SH3PXD2B VSIG1 ANTXR1 ARL4D PPM1B GSPT2 IL12RB1 CCDC88C ST6GALNAC4 PDCD2 OXA1L IGLC3 ABRA CSMD1 DCK
GRIK5 CALCOCO2 TBC1D10A ZNF296 RIMBP3 RNF2 HTR1B MARCKSL1 PPM1E PSMA6 RPL7 FLNC CEBPZ COXFA4 CCDC34 PDE8A EIF5A AARS1 STAP2 ALDH7A1 HSD17B4 MUC21 PECR LPGAT1 SSBP3
UNK RAET1G MEOX2 KRT31 GRK5 RPGRIP1L ITM2B TXNDC9 EIF3E OR6C2 PCSK1 CTXN2 GP1BA AEBP1 CYSLTR2 PDLIM7 SERP1 TRA2B PARD3 KRT23 GMPR DRD5 NT5C2 RHPN2 PSPC1
CHST12 ZBTB16 NLRP14 CCNT1 PHACTR3 MYO18A OPCML CRTC2 RIPK2 PDE11A DEGS2 LIN7B SQLE SRPX2 PLCH2 S100A12 COL5A3 TMPRSS9 SPAG1 AKIRIN2 YAF2 RDH10 KRT86 GRIA2 ARHGAP33
RIMS1 EPB41L2 KIF4A G3BP1 IL18R1 CHGB MUTYH DRC4 KCNMB1 CCL19 C1GALT1 BSX HSF4 CCNG1 NEBL ADM5 MAP6 MADD CRLS1 HTR1D ABCA4 ST6GALNAC1 MTF1 YIPF2 ADGRG1
GALNT1 VDAC2 NID2 PTPRQ SEMA6A KLF1 NCBP3 COPS5 HIVEP2 ARL5B NFATC1 ALX1 GET1 NELFA CPLX2 CHRNA1 TFR2 PLEKHN1 PIMREG DTNA TRIT1 SAP18 SPRY4 PINX1 NOL3
GLP2R RAB27B MFF PDIA4 ARHGEF9 TNFSF13 SFN MKKS PYROXD2 ARHGEF6 GPSM3 NRL GALR3 TAOK3 CLTB TXK NIT2 TPRG1L UPF3A SPN BIRC8 MSMB TNFRSF25 ZC3HAV1 ATXN7
HRC ALYREF STK17B SPMAP2 VSNL1 IFI27 KHDRBS2 CLEC4C MYO1B SNORA29 MCM6 KCNH6 ALDH8A1 GALNT15 UAP1 PGA3 PGA4 GADD45GIP1 SLC6A15 ANXA6 STK26 USP18 LIMD1 NCKAP5 MREG
PTBP3 SMARCC1 RB1CC1 BNIP1 LEO1 HLA-DOB HYAL3 INSL6 DLX3 EXTL3 UBTD2 SPA17 LRRK1 SLC25A30 STK24 RPL37 CRABP1 SF3B4 PNPLA4 PRSS21 NLRP8 CCDC112 CDK9 DNPH1 MAN2A2
ECI1 ATP8B1 SYDE1 SLAMF1 GDE1 CASD1 NOL9 ANXA3 TTLL1 ULK2 IRF4 SERPINA7 CLDN18 GPC5 DDX1 FBXL15 CD83 NUDT5 PRND CALN1 PTGER2 IGLV2-14 RHBDD1 NEXMIF CDC37
UNC80 PLA2G2D CHCHD7 DDX5 IGF2BP1 ARSF PCDH1 HYAL4 PEF1 SLC25A25 CDH3 POLR2G HOGA1 MSL2 RPLP1 EOMES RNF13 DSCC1 PNISR CHMP6 DUSP10 KANK3 INTS13 ACTG2 RADIL
TIMD4 CLIC2 OLA1 ADCY1 SRP14 NET1 SCN10A TBX3 ACTR3 EDEM1 DNAJC7 STK38L A1BG IL26 SYCP1 UST HCCS UBASH3A B3GALNT2 PCDH8 SSB BMAL1 PDCL3 RPL7P32 STX18
HOOK2 PMVK RNF31 SERTAD3 NCOA4 RBMXL1 SYTL5 PNMA1 KHDC3L EVA1A ABCB7 IGHV1-2 SLC35A4 DOCK2 CELA1 MAML2 MMP24 TXNDC11 APTX ATF5 SLC25A15 RPL10 RTP4 KSR2 PSME2
EEF1B2 SMARCAD1 PTPN7 ELP4 ORM1 CACNG2 EPX ANO7 AP1S1 EGOT NDUFAF1 SPC25 APOBEC3H CDT1 D2HGDH PKP1 CDC27 COX7A2 P2RY11 CEBPG PPAN-P2RY11 IRF8 IL1R2 IVD SEM1
MUL1 C1QTNF12 LGI2 RPL14 IGLV1-47 ST7 RIBC2 CRHBP PBX3 DOCK5 LST1 CELA3B THSD7A PIK3IP1 NIBAN1 MACF1 GKN2 CTRC SERAC1 RPS8 EXOSC5 PIGH HMX2 BTBD7 APOBEC3F
RPS13 PRMT3 NTPCR NHS ATOX1 PRMT6 WNT7A ACSS3 NCR1 SPIN1 RIMS4 GORAB PPID CST6 APOBEC3D FAIM SLURP1 CYP8B1 GOLGA2 CES3 KCNC2 SLX4 CELSR3 RPS9 ADARB1
RBMX MCM3 IFITM2 ARL6IP5 SEC61B GLYCTK MICU1 RPS6KA2 PIK3R2 ERMAP BHLHE40 SF3B3 RAB18 CACNA1E IL17B CAB39 MINPP1 NFYB INSC SMYD2 NEK2 COMMD1 CPNE1 SLC25A18 MAG
CENPB SELENOO HSD17B1 UBAP1 PSG3 VPS72 KYAT3 NPY1R PJA1 AIMP2 ACSL5 CAVIN3 CCT7 ECM2 AJUBA COL12A1 IMPG2 PKD1L3 DMGDH FRS3 PIK3R1 LRIG2 OR10Z1 NME5 BBS9
NFKB2 SENP1 MCM10 CYFIP2 IGLV5-48 LSR SLC15A3 SLC30A3 SRP54 SLC25A23 MICALL2 CLIP3 SUCLG1 CNKSR2 NFKBIL1 COPE SLC25A19 ASMT LILRA6 MARCHF6 EPB41L5 KLHL20 NAA15 ZNF675 NDFIP2
PLEKHO1 PALLD CDK14 SOX17 LGALS12 PABPC4 NIT1 PUS1 DST PCDHA10 CDKN2D IL10RB SDR9C7 TOM1L1 MIA AURKAIP1 TNK1 STING1 RPS25 NCAPG NALF2 FSTL1 SCUBE3 SH3GLB1 DYNLT1
SEMA5B RAB38 LRRC26 LRRC32 SELENOF TECR ATXN10 GYPA LILRA3 APOBEC3C EDA2R ACSM2B PSMA5 MOCS2 IGLV3-9 B3GAT3 AGTPBP1 HBP1 KIN TTPA SLC39A6 BMP2K SLC35B2 UCN2 KDM3A
ARMC10 SMAD5-AS1 LAYN CDK10 ADH6 NECTIN4 RPL7A LGI4 MEIS2 MAP9 SRSF9 SLC27A4 ACOT7 GRIK3 PRKACA CYTL1 PLPP3 LSS FCRLA OTP LRIG3 ABCA13 FXR2 TGS1 ZNF395
TM4SF5 KDM4B CRB3 MDC1 VMP1 CABYR HES1 PUDP DPH3 FLRT2 SLC35B4 SERPINB3 TAS2R30 WDR62 PSMA3 EIF4EBP2 HTR3D ANGPTL7 KLK10 ANGPT4 ETHE1 SHC1 HSFY1 HSFY2 HNRNPH3
ANO3 COPB2 HEYL SLC16A12 NDUFB11 ST6GALNAC5 KANK4 BIK PEX10 SLC11A1 ZFP42 TRIOBP CERKL AKR1D1 PLA2G4B JMJD7-PLA2G4B TACR2 LPIN1 WSB1 GPSM2 PLK1 RAB15 PTPN9 PBX2 IL34
TNFAIP6 SRSF10 STX12 CPQ MCM5 PPM1D ZDHHC21 BLCAP EIF1AX TESMIN MAPRE3 RCE1 GOSR2 MRC2 CA10 SGMS2 RAB3D CHMP2A KLHL17 MCM7 U2AF1 ANO7L1 TUBB UBR2 CD300LG
MTARC1 ATOH7 LRP1B DDHD1 BRS3 HTR3E RIBC1 ANKRD37 PPP3R1 ADAP1 IFT52 SNX5 ARV1 AHNAK ELOVL1 MRPS15 WWP2 GNLY TFF1 PDX1 PTDSS2 NRARP DNAJB4 NDUFS7 EXTL1
TXN2 PLEKHA1 PRC1 IQCB1 MYBPH UMPS CDC6 DUSP22 SPI1 CD82 SOX3 KCNAB3 CNGA4 HIP1R SRSF4 ZAN CREB3L4 SIGLEC14 KRT3 PRKACB AGPAT1 SLC17A8 GABRE BET1 DSG2
MAK INHBE KRT38 NCS1 FFAR4 TPH2 ACOT12 STARD5 KCNQ5 OR4F29 UGGT1 TMEM38A KDM1A MUC16 LGI3 HDAC8 PLGLB1 RAB6B FTSJ1 WHRN ANXA10 KIR2DS4 PCCB NASP PITX2
CDK11A KMT2E SPOCK3 MAP3K9 ADORA2A FNBP1 VPS26A HNRNPL NAIP GALNT2 COX7B ETFB REG1A MARK3 TRIM31 TICAM1 NEFH ABI2 CD2BP2 SLBP ULBP2 KLK2 ADA2 ZBTB10 ARL15
CEACAM3 TBCD STARD6 LTB4R2 ZKSCAN8 KLF8 MSRB1 BATF SNX17 STX5 MIR146A SEC23B GRHL2 SYPL2 DPH1 IFRD1 GPR143 RNF6 LRBA CLPX PSMD9 ZNF160 GYS2 DEFB104B NAV2
DNAJA4 WNK2 SLC75A1 NPC1L1 MYO1D CYP4F11 ABCG4 ST6GALNAC2 MGRN1 SSH1 E2F6 FJX1 EIF4B ZNF148 PORCN SULT4A1 ZDHHC13 MTAP DCANP1 WRN CCNC SEC24D EMILIN1 KIF13B CFAP410
SGMS1 PFDN4 PHLDA2 SLCO5A1 FANCL ACAA2 SNAI1 SNCB MTERF1 FBXO17 ACAA1 VEGFD BAK1 KRT13 RBBP8 SLC7A5P2 ASXL1 LAIR2 TNRC6A SOX15 GRID2IP GPS1 FUT8 MMRN1 KCNRG
NUDT3 TTC39A TSPAN8 FEZ1 MAP3K6 ULBP1 ACSS1 MED12 MDGA1 OBSCN GRB14 XK NARS1 SP9 SLC39A4 RIN2 GLIPR2 SCGB1D2 CMPK1 ILKAP MTA1 STYK1 AIMP1 PDE6B TUBGCP4
A4GNT ARHGAP17 MANEA HPCAL1 ZBTB7A BRD2 FNDC3B SIK2 GSX2 MRPL1 PNPO HELB RNF115 STBD1 DPM3 PLEKHA2 FFAR3 CCND2 BCL2L10 C1QA IRX3 BRAP NDUFB6 EIF2AK1 ZNF512
ADAM9 VPS4B SPC24 CD33 CFC1 CDH9 CAND2 FLRT3 KLF2 FANCA FOXP1 OR2B2 ZBTB7B DBNL KCNU1 AMY1C AMY1B OR6B2 EIF2S2 SFPQ SLC27A6 MAPK8IP1 TOR2A AMY1A SLC7A1
PHC2 ACVR2B MEST PLCZ1 ADH7 DHX9 GTF3A EPHB6 BLNK SH3BGRL ACBD3 UBE2I RPP38 ISM1 HHIP ITPK1 SHD HERC3 SATB2 NTN4 HSD3B7 ELP2 KLK11 DDX11L8 PEX5L
MED29 DUSP12 PAK5 DAPP1 MYBPC3 ACOT11 ZNF35 SCO1 PAFAH1B3 PAFAH1B2 CDK2AP1 KIFC1 LAMTOR3 H3C1 YJU2B DPPA3 UBL5 MT1H IGHV3-9 SATB1 PCDH19 MICB ARHGEF18 BTLA ATP6V0A2
COLEC12 SLC38A2 GNAI3 TAB2 FIBIN OPRD1 LMBRD1 CLPB BPIFC SPOCK2 RGMA SH2D2A NIPBL SLC19A2 PLEKHM3 PPP2R5D ELOVL2 RORC TRIM46 KCNE3 ANKRD11 DPYSL2 CD2 AIP NDUFS4
BMPER KCNQ3 HERC4 PXDN STRBP NOXA1 NKAP SPHK2 MYH14 SIN3B NHLH2 CAVIN1 IGLV1-50 THEM5 RCN1 ARHGEF19 MCM2 GABPB1 SYNCRIP HEMK2 DENR PSMB1 LCA10 RPAIN PCGF1
WFDC2 ABCB10 PSG9 CACNA1A MRAP BTBD10 TNFAIP1 GYG2 SPTBN4 TOX4 TRAP1 RBFOX1 GNAI2 PRKCI CAMKV RGS12 PHC3 NPAT AURKC NGDN ACSF3 CDC14A HSPH1 FSIP1 OAS3
ADI1 VPREB1 KRT15 ASPH CERS4 CHRNB3 LHB VBP1 GPR34 CCL11 UBQLN2 SERPIND1 OR10A4 GRAP DGKZ SCAND1 ATP6V1D IL32 SCOC KIF17 PPP2R5C MAP1A OR7D4 DPP6 IRX1
MAP3K1 PCGF2 NCOA3 CLN6 PPP1R10 TOX3 USP8 HOXB13 AFF1 ACR MRGPRX1 ADAMTS20 MYCBP EFS S100A5 CHMP3 DNMT3A KLHL27 CENPF PACS1 CNTN6 BRD3 TSGA10 CDK5R2 ITSN2
CD37 SYNE3 MIR22 COL7A1 SLC37A1 RNF19A DYNLRB1 PLVAP E2F3 BST1 PI4K2A SWAP70 MGAT5B ADAMTS2 TRIM33 SECTM1 NOB1 REM1 PCDH9 HAP1 SOX5 NPC1 GMPR2 ZBTB32 PAX9
PDE6D RGS11 TPM2 ZCCHC7 TACR3 RGS17 PIKFYVE PASK USP4 MYL1 GATA1 TCOF1 IL27 CGA GYS1 MPEG1 CSPP1 PNKD HEATR6 BCAR1 PRM3 ITGB1BP2 MOCS1 SPATA4 MTM1
AUH GPAM TMEM176A PRMT2 SNTA1 ZNF318 SEC61A1 FCHSD2 KLF7 DMAP1 CHRNG ACSL4 WWOX FRAT1 PRIMA1 PDZD11 TNIP1 NNT PPAN KLHL1 XPOT PSMB5 GDF3 ABCD2 FBXO8
PLA2G4C C4BPB CHRDL1 CAPN9 MBOAT7 CIRBP DHRS3 RHBDF1 FCAR OTOP1 SPEN CNTNAP2 SRGAP1 PDCL2 PAFAH1B1 SNTB2 ENAH SEPTIN1 PAICS FMNL2 TOLLIP RLN2 ETS2 ATP2B3 NFKBID
F11 SULT1C2 SCN9A TAC3 TNR SLC10A6 RASSF2 EMC10 RGS20 PMM1 ADRB3 CSHL1 KCNJ13 FKBP1C ODF1 ADGRL3 DPP10 EPHA1 IGLV2-8 FGD4 KRIT1 HDAC4 PCSK4 SLC1A7 DHCR24
IYD MAPKAP1 TNIK CD200R1L PARD6B RAB37 NR1D2 HUWE1 SCYL1 BIN2 ADAMTSL3 APH1A RIOX2 RHOV PTPRS CCR4 TMEM43 UBN1 GABBR1 TAL1 NEB MYEF2 CD48 MARK1 TRAK1
RIC8B CLPS POLM MUC20 PIP5K1A SSX2IP ZDHHC23 UHRF2 SPAG6 WIPF2 CNGB1 NR2E1 CLIC4 MIR93 GCSH NDRG3 C8G SLC7A4 NBPF9 TWIST1 CAND1 GNPTG NBPF15 PRAME XRCC1
APOBEC3B MARVELD3 SNCA C8A KCNN3 HDAC5 MOGAT2 LIN9 TAAR5 GET3 E2F4 NPVF PID1 BNIP2 SEPHS2 SPRY3 RPS19BP1 GGN ETV3 DNAH9 RPH3A UBE2E2 ACACB COX6A2 CARD9
RSPO2 MARCO ARFRP1 TSKS EPHA8 RGS1 MLST8 PTPRN PDE7A BRIP1 SMR3A LMO7 NEIL1 SKAP1 STK38 AGAP3 PHF6 AKIP1 CYBB F13A1 PPP6R2 OSBPL3 TGIF2LX CCNO MYLIP
TAF1 PEX7 RFK KCNA3 FGF20 BDH2 TPH1 SLN CHRNA6 AK5 CEBPE KAT14 ELOA MMP15 MYBPC2 PDIA3 STYX OSBP2 DACT2 TRPM1 TAC4 KIF18A PLCL1 HPSE2 HOXB4
SYT12 TAMALIN COL5A1 GATA6 KIFAP3 CALHM1 CLIC6 UBD NLRP11 SETBP1 PNPT1 HRH3 COL14A1 PAGE5 ACTC1 WWP1 WASH7P PTGFRN PTPRE ARHGAP6 DCC BRD4 EDC3 OCA2 DLX2
DUOXA1 IL22RA1 ARHGDIB FAXDC2 CDK7 CAMK2N2 COX6A1 CBX4 PIGM WASHC1 DAPK2 POLR1E EEF1A2 HSD17B3 NKX6-2 BHLHE23 MBD2 PTGDR2 SRPK1 KRT84 ZFTRAF1 PSMD4 ECHS1 SERPINB2 SRPK2
KIR3DL2 ECRG4 RLN1 MIR211 GPR55 MLH3 COX7A1 SORL1 RD3 TMEM51 RHOT1 CATSPER1 LGALS13 H1-2 EPHA5 RFX5 DNAAF4 DAP3 GSDMB MIR223 NKD2 MSX2 RMND5A WASH6P EIF3K
LOXL2 IGLL5 IFT122 POMT2 YRDC TGM5 NXT1 SUCLA2 ELAVL3 MYOCD TANK TPCN2 BEST4 MRGPRD BACE2 CADPS TRIM28 PLXNB3 AGRP KIAA0319 PTTG1 SYT11 PRAMEF10 CHIT1 RASGRF1
NPB SMN2 STAT4 UBE2N PLK3 DEFB103B CASQ1 XAGE1B ATOH1 HS6ST1 ALKBH3 SLC10A3 NKX3-1 SACS ITCH AGPAT2 SPATA21 TCF12 ITPKC STAM BMP10 CLEC1A NKX2-5 ZDHHC8 ADGRE5
MCTP2 EN1 MED25 LPXN TPX2 BCAN ELOVL6 GPA33 TIAM2 VTA1 FCGR1BP POU2F1 TSPAN1 MYH7 TRIM9 NSG2 MZF1 ASB17 RDH8 SLC39A7 GPX8 NMNAT1 FRMD3 DGUOK UNC50
FGF16 BRAF MMS19 DCAF1 IGHMBP2 EAF2 GAP43 ERP44 SPATA17 CORO2A CSDE1 RFNG TK1 KRT6A AK3 C18orf54 ABCA5 EFL1 GRHL1 GET4 GATA5 CASQ2 FIGNL1 PEX5 SP8
KCNE5 CRLF2 PCOLCE ZP1 CDV3 HIPK1 MCTS1 DCAF13 NEO1 GDI2

Gene list: kidney
1: One of a pair of vertebrate organs situated in the body cavity near the spinal column that excrete waste products of metabolism, in humans are bean-shaped organs about 4 1/2 inches (11 1/2 centimeters) long lying behind the peritoneum in a mass of fatty tissue, and consist chiefly of nephrons by which urine is secreted, collected, and discharged into a main cavity whence it is conveyed by the ureter to the bladder. 2: Any of various excretory organs of invertebrate animals. (BRENDA Tissue and Enzyme Source Ontology, BTO_0000671)
